# nonsyndromic congenital nail disorder 1

Organism: Mus musculus
Source: Alliance of Genome Resources disease annotations
Evidence codes: IEA electronic annotation

A nonsyndromic congenital nail disorder that is characterized by excessive longitudinal striations and numerous superficial pits on the nails, which have a distinctive rough, sand paper-like appearance.

Associated genes (1):
- Fzd6 (frizzled class receptor 6): implicated via orthology, IEA based on FZD6 (Hsa)

Identifier: DOID:0080079
Synonyms: claw-shaped nails; ISOLATED NAIL ANOMALY; isolated onychodystrophy totalis; NDNC10; nonsyndromic congenital nail disorder 10; twenty-nail dystrophy
Parent terms: is a autosomal dominant disease; is a nonsyndromic congenital nail disorder
